# regulation of growth rate

Organism: Arabidopsis thaliana
Source: Gene Ontology annotations
Aspect: biological process
Evidence codes: IMP mutant phenotype

Any process that modulates the rate of growth of all or part of an organism.

Genes annotated directly (3):
- CYP78A5 (cytochrome P450, family 78, subfamily A, polypeptide 5): acts upstream of or within, IMP PMID:18492871
- AT1G71090 (Auxin efflux carrier family protein): involved in, IMP PMID:22504182
- AT2G17500 (Auxin efflux carrier family protein): involved in, IMP PMID:22504182

Identifier: GO:0040009
Parent terms: is a regulation of growth
